GCHFR
Homo sapiens, miEAA, NPInter mature

microRNAs (4):
- hsa-miR-331-3p
- hsa-miR-145-3p
- hsa-miR-129-1-3p
- hsa-miR-129-2-3p
